N-sulphoglucosamine sulphohydrolase (SGSH)
Therapeutic Target Database, clinical trial target

Gene: SGSH
Synonyms: Sulphamidase; Sulfoglucosamine sulfamidase; HSS
Class: Sulfur-nitrogen hydrolase
EC number: EC 3.10.1.1
Function: Catalyzes a step in lysosomal heparan sulfate degradation.

Drugs by highest clinical status
Phase 2/3: LYS-SAF302
Phase 2: HGT-1410 (modulator)
Phase 1/2: ABO-102; SOBI003
